# liminal part of the r9 alar plate

Organism: Mus musculus
Source: Enrichr library Allen Brain Atlas
Set type: genes expressed above or below the brain average in a brain structure
Resource: http://www.brain-map.org/

Up-regulated or higher (301):
Wnt1, Atic, Caskin2, Tlr5, Asb11, Armcx5, Eif1b, Lmln, Tat, Hspb1, Rgsl1, Lrriq4, Plk3, Rsad2, Adcy10, Bean1, Tprkb, C1ORF53, Fance, Kdm5d, Itgb1, Unc93a, Dcun1d4, Snx8, Eif5,
Slc4a8, Ly75, Pcdhb2, TAS2R1, Gpx5, Wfikkn1, Calcb, Nfe2l2, Clcnka, Mpz, Angptl6, Lmx1a, Pikfyve, Mtor, Sema4a, Plcd4, Slc35h1, Pnck, Ldlrap1, Sycp3, Pank2, C7ORF31, ZNF559-ZNF177, Olig3, Mlxipl,
C8ORF59, Hmx1, Pus7, Tnni3, Kcnj14, Srprb, Klrg2, Etv3, Tmem43, Cyp26b1, Lcn10, Prrx2, Abcc9, Gpr22, Mat1a, Dipk1a, Bcl7b, Kcna5, Paqr3, Lsm1, Phkg1, Klf1, Nkiras2, Aqp9, Cd22,
Atp2c2, Gbp6, Synrg, Nrf1, Tmc4, Bhmt2, Elf4, Wnt4, Gemin5, Plcd1, Ankrd33, Sh2d4a, Depdc7, Casp8ap2, Sack1e, P2rx3, Dbh, Msh2, Rin2, Pdlim2, Wnt10b, Dok4, Dnmt3a, Elovl2, Cdca4,
Mmp27, Itpr3, Rab32, Gsc, Lmo2, Slc18a3, Bpifa3, Lipt2, Crlf2, Siglece, Stat1, Ing5, SERPINA3, Slc22a15, Kcna7, Olfm4, Lsp1, Rab7b, Sdr16c5, Foxi1, Rnf168, Commd8, Tyms, Il15ra, Pdilt,
Tmprss5, Arpc1b, Myo1a, Ptpn18, Sync, Bbs7, E4f1, Kcnj8, Galnt12, Fam169a, Il17f, Lrrc34, Nfam1, Wif1, Vrtn, Pinx1, Sfr1, Urb2, C9ORF173, Nod2, Stat3, Asb6, Klhl24, Gpr157, Nmu,
Lrsam1, Adamdec1, Wdr81, Adamts3, Dtd1, Mettl14, Cdkl4, Panx3, Taar9, F11, St8sia4, Dennd2c, Efcab7, Sit1, Hoxa2, Mpp1, Pknox1, Nol7, Eras, Lhx4, Tbx15, Tsc22d4, Mc4r, Kcnip1, Lcmt2,
Gabra2, Txnrd3, Fgf20, Zfp654, Mrpl39, Tbx21, Aspg, Asb2, Rarres1, Pax7, Itgax, A4galt, Rnf213, Ghrh, Myb, Chrna10, Ostc, Capn1, Il12rb1, Szt2, Mrpl10, Nod1, Tiprl, Fam170b, Dnajb7,
Il21, Ghsr, Mrpl19, Hoxc4, Gpr108, Pam16, Hoxc6, Pik3cg, Aaas, Amn, Ano4, Lims1, Samd3, ZNF519, Lipe, Myc, Palb2, C17ORF62, Irf9, Atp9b, Folr2, Hmgcll1, Zfp511, Prss41, Ing1,
Spata9, C16ORF58, Hlx, Rhof, Adgrf1, Hoxb5, Mrap2, Cpt1a, H3c8, Pex14, Ccdc68, Pigz, Pigt, Mos, Dcaf15, Pdik1l, Gucy2d, Slc27a2, Dynlt2b, Cnr2, Stat2, Phox2b, Hoxb6, Slc11a2, Usp51,
Aanat, Slc24a1, Scarb1, Myh13, Dock8, Aif1, Acrbp, Wnt2b, Xpnpep2, OR11A1, LOC101928991, Slc12a8, C11ORF73, Atp1b4, Spint4, Ttc34, Setbp1, Zfp24, Gfus, ZNF502, Xkr9, Glt1d1, ZNF420, Nr1h3, Srpk3,
Brdt, Lig1, Uros, Cdkn2d, Hars1, Hs1bp3, Slc6a16, Chrnb1, Tm2d1, Slc5a6, Pkd1l3, Stk32a, Tas1r3, Cd46, Wee2, Lgals1, Mov10l1, Cops3, Acly, Taf13, Cidec, Abca7, Pigx, Eif4enif1, Lvrn,
Vsx2

Down-regulated or lower (300):
1700024G13Rik, Abhd13, Acad10, Agbl3, Agxt, Ahsa1, Alas1, Alcam, Aldh3a2, Alg3, Ankrd23, Api5, Apip, Araf, Arfgap3, Arhgef5, Armc1, Armcx3, Atad1, Atf7ip, Atg13, Atp6v0d1, Bbs9, Bcl7a, C11ORF30,
C17ORF98, C19ORF45, Cbx7, Ccdc125, Ccdc28a, Ccnj, Ccnl2, Cd300e, Cd53, Cdc23, Cdc42ep2, Cdca3, Cdk17, Cfb, Chac2, Chd3, Chrac1, Cilk1, Cldn19, Clp1, Cnot10, Cnot6l, Coch, Commd3, Commd7,
Coq8a, Cpox, Cpxm2, Ctsa, Ctsc, Ctsf, Ctsh, Cwf19l1, Cybb, Dcaf12, Dcaf13, Ddb2, Ddx41, Deaf1, Dek, Derl1, Derl2, Dhfr, Dhrs7b, Dhx8, Dnajc4, Dolpp1, Ebi3, Ebp, Ect2,
Edn2, Eef1g, Efcab5, Egfl7, Ehhadh, Eif2ak1, Enox1, Epcam, Eps8l2, Esam, Exosc10, Ext2, F3, FAHD2B, Fam110a, Fam20b, Farp2, Fblim1, Fcgr2b, Fkbp1a, Flad1, Flcn, Fndc8, Fuca1, Gabra1,
Gamt, Gapvd1, Gast, Galt, Gimap6, Gjb4, Gnl2, Gpx8, Grap, Hacl2, Hdac7, HIST1H2BO, Hnrnpk, Ift38, Inha, Inpp1, Jph2, Katnal1, Kctd11, Kdm3a, KIAA1324, Klf15, Klhdc4, Kmt5b, Lactb2,
Lbh, Lect2, Lnx2, LOC100129520, LOC101928761, Lrrc3b, Lyplal1, Lyzl4, Macroh2a1, Mak16, Man1a2, Mapk4, Marveld3, Mast3, Matn4, Mau2, Mdfi, Megf6, Mesp1, Mettl25b, Mettl8, Mfng, Mis12, Mlycd, Mrpl2,
Mrps16, Mrps27, Mtif2, Mtmr10, Mycbpap, Myl6b, Nadsyn1, Nagpa, Ncln, Ndel1, Nhlh2, Nipal2, Nme7, Nop2, Nox4, Npepps, Tec, Nucks1, Nudc, Nupr1, Olah, Or4b1, Or4d6, Or52b2, OR5J2,
Pa2g4, Pank1, Pdcd1, Pdx1, Pdzd4, Pex3, Pex7, Pigyl, Pkm, Plcl2, Plpp5, Polr3f, Pomgnt1, Pon2, Ppil4, Ppp1r42, Ppp4r4, Pprc1, Prkrip1, Prr12, Prss33, Ptges2, Ptk2, Ptpdc1, Ptprn2,
Rad9b, Rarg, Rbbp7, Rcn3, Rfwd3, Rgs7bp, Rin1, Rln1, Rmi1, Rnase1, Rnase12, Rnase13, Rnf141, Rpl11, Rpl22, Rps3, Rrp7a, Rsbn1, Rsph14, Rtl6, Sack1c, Samd5, Sap30bp, Sar1a, Sdhc,
Selenom, Selenow, Senp2, SERPINB4, Setx, Sidt2, Sike1, Slc16a13, Slc23a1, Slc25a42, Snai1, Snrnp70, Sox18, Spata2, Spats2, Spcs1, Srpx2, St18, St3gal4, Stat6, Stk16, Sulf2, Sult1c2, Syde2, Sys1,
Tafa3, Tbc1d20, Tbl1xr1, Tceanc, Tcp11l2, Tdrd5, Tecpr1, Tef, Tmbim6, Tmem119, Tmem129, Tmem164, Tmem219, Tmem245, Togaram2, Tram1, Trappc9, Trim17, Trim55, Trim6, Trp53rkb, Trpt1, Tsnax, Tspyl1, Tyrobp,
Ube2h, Ubp1, Ugt2a2, Uhrf1, Unc79, Upk3a, Upp2, Usp26, Usp4, Utp23, Vmac, Vti1b, Washc3, Wdr26, Wdr48, Wdr83, Whr1, Zbtb8a, Zbtb8b, Zc3h10, Zcchc9, Zfand6, Zfp647, ZNF644, ZNF7
